Relations of Homo sapiens SRGAP1 in MSigDB transcription factor motif sets, through Pathway Commons

SRGAP1 has its expression controlled by GATA1; GATA6; HNF4A; NR3C1; SOX9; TCF3; TFAP4; ZEB1.